Alagille syndrome due to a NOTCH2 point mutation
Homo sapiens, GenCC gene-disease validity submissions

Identifier: MONDO:0012439

Genes (1):
- NOTCH2 (notch receptor 2): moderate (autosomal dominant, Ambry Genetics); strong (autosomal dominant, Labcorp Genetics (formerly Invitae)) PMID:11171333 PMID:16773578; strong (autosomal dominant, G2P); supportive (autosomal dominant, Orphanet) PMID:21934706
